GO term: methylation
Species: Saccharomyces cerevisiae S288C
Database: Gene Ontology annotations
Description: The process in which a methyl group is covalently attached to a molecule.
Identifier: GO:0032259
Parent terms: is a metabolic process
Child terms with annotated genes: macromolecule methylation (95)
Aspect: biological process
Evidence codes: IC inferred by curator; IMP mutant phenotype

Genes annotated directly (3):
- COQ5 (2-hexaprenyl-6-methoxy-1,4-benzoquinone methyltransferase): involved in, IMP PMID:25152161
- UPA2 (putative methyltransferase): involved in, IC PMID:21858014; IC PMID:22650761
- UPA1 (putative methyltransferase): involved in, IC PMID:21858014; IC PMID:22650761

Further genes annotated to more specific terms (95):
ABD1, ABP140, BMT5, BMT6, BUD23, DIM1, EFM1, EFM3, EFM5, EMG1, GCD10, GCD14, HPM1, MRM1, MRM2, MSS1, NCL1, NOP1, NOP2, NOP56, NOP58, PPM2, RCM1, RKM1, RKM2,
RKM3, RKM4, RRP8, RTT10, SET1, SMB1, SMD1, SMD2, SMD3, SME1, SMX2, SMX3, SNR13, SNR24, SNR39B, SNR40, SNR41, SNR47, SNR48, SNR50, SNR51, SNR52, SNR53, SNR54, SNR55,
SNR56, SNR57, SNR58, SNR59, SNR60, SNR61, SNR62, SNR63, SNR64, SNR65, SNR66, SNR67, SNR68, SNR69, SNR70, SNR71, SNR72, SNR73, SNR74, SNR75, SNR76, SNR77, SNR78, SNR79, SNR87,
SNU13, SPB1, SWM2, TGS1, TRM1, TRM10, TRM11, TRM112, TRM12, TRM13, TRM3, TRM44, TRM5, TRM7, TRM732, TRM8, TRM82, TRM9, TYW3, YMR265C
